GO term: activation of GTPase activity
Species: Homo sapiens
Database: Gene Ontology annotations
Description: Any process that initiates the activity of an inactive GTPase through the replacement of GDP by GTP.
Identifier: GO:0090630
Parent terms: is a positive regulation of GTPase activity
Aspect: biological process
Evidence codes: IDA direct assay; IMP mutant phenotype; ISS sequence or structural similarity

Genes annotated directly (14):
- APC2 (APC regulator of Wnt signaling pathway 2): involved in, IMP PMID:25753423
- RANGAP1 (Ran GTPase activating protein 1): involved in, IDA PMID:16428860
- ARHGEF16 (Rho guanine nucleotide exchange factor 16): involved in, IMP PMID:20679435
- TBC1D7 (TBC1 domain family member 7): involved in, IMP PMID:22795129
- MTSS2 (MTSS I-BAR domain containing 2): involved in, IDA (causally upstream of positive regulation of ruffle assembly; causally upstream of negative regulation of lamellipodium organization; has input RAC1) PMID:20875796
- ARHGAP42 (Rho GTPase activating protein 42): involved in, IDA PMID:24335996
- BCR (BCR activator of RhoGEF and GTPase): involved in, IMP PMID:23940119; IDA PMID:7479768
- TSC1 (TSC complex subunit 1): involved in, IDA PMID:10806479
- ABR (ABR activator of RhoGEF and GTPase): involved in, IDA PMID:7479768
- ECT2 (epithelial cell transforming 2): involved in, IDA PMID:19617897; IMP PMID:19617897
- RASGRP1 (RAS guanyl releasing protein 1): involved in, IDA PMID:10807788; IMP PMID:12845332
- CCDC125 (coiled-coil domain containing 125): involved in, IDA PMID:19787194
- SCRIB (scribble planar cell polarity protein): involved in, IMP PMID:19041750
- RHOG (ras homolog family member G): involved in, IMP PMID:20679435

Genes annotated directly: involved in, ISS (7):
- RALGAPA2 (Ral GTPase activating protein catalytic subunit alpha 2)
- SYDE2 (synapse defective Rho GTPase homolog 2)
- SYDE1 (synapse defective Rho GTPase activating protein 1)
- RALGAPB (Ral GTPase activating protein non-catalytic subunit beta)
- CORO1C (coronin 1C)
- SIPA1L1 (signal induced proliferation associated 1 like 1)
- RALGAPA1 (Ral GTPase activating protein catalytic subunit alpha 1)
